Abnormal ductus choledochus morphology
Homo sapiens, Human Phenotype Ontology gene annotations

An abnormality of the Common bile duct, a tube-like anatomic structure in the human gastrointestinal tract, formed by the union of the Common hepatic duct and the Cystic duct from the gall bladder.

Identifier: HP:0100889
Synonyms: Abnormality of the common bile duct; Abnormality of the ductus choledochus
Parent terms: is a Abnormal biliary tract morphology
Child terms with annotated genes: Cyst of the ductus choledochus (3)

Genes with this phenotype in their diseases (2):
- TTC7A (tetratricopeptide repeat domain 7A): Combined immunodeficiency-multiple intestinal atresia (ORPHA:436252, occasional)
- PI4KA (phosphatidylinositol 4-kinase alpha): Combined immunodeficiency-multiple intestinal atresia (ORPHA:436252, occasional)

Further genes annotated to more specific terms (3):
MED12, SUPT16H, USP9X
